ICD10:C941
Homo sapiens, DISEASES (Jensen lab), knowledge channel; confidence from 1 to 5

Genes annotated directly (2):
- JAK2 (Janus kinase 2): confidence 5, MedlinePlus
- TET2 (tet methylcytosine dioxygenase 2): confidence 5, MedlinePlus
